Organism: Mus musculus
Source: Mouse Genome Informatics, Mammalian Phenotype annotations of single-gene genotypes

Genes whose perturbation gives this phenotype (120):
- Abcb1a (ATP-binding cassette, sub-family B member 1A): Abcb1a<tm1Bor>/Abcb1a<tm1Bor> PMID:7910522; Abcb1a<mds>/Abcb1a<mds> PMID:11003697; Abcb1a<tm1Bor>/Abcb1a<tm1Bor> PMID:10661503
- Abcb6 (ATP-binding cassette, sub-family B member 6): Abcb6<tm1Jsch>/Abcb6<tm1Jsch> PMID:22294697
- Abcc1 (ATP-binding cassette, sub-family C member 1): Abcc1<tm1Acs>/Abcc1<tm1Acs> PMID:9393741; Abcc1<tm1Bor>/Abcc1<tm1Bor> PMID:9359705
- Abcc10 (ATP-binding cassette, sub-family C member 10): Abcc10<tm1Eah>/Abcc10<tm1Eah> PMID:21576088
- Abcc2 (ATP-binding cassette, sub-family C member 2): Abcc2<tm1Ahs>/Abcc2<tm1Ahs> PMID:24641901
- Abcg2 (ATP binding cassette subfamily G member 2 (Junior blood group)): Abcg2<tm1Bsor>/Abcg2<tm1Bsor> PMID:15546952
- Ache (acetylcholinesterase): Ache<tm1.1Pata>/Ache<tm1.1Pata> PMID:18977317; Ache<tm4Pata>/Ache<tm4Pata> PMID:18977317; Ache<tm1Loc>/Ache<tm1Loc> PMID:17194517
- Adamts18 (ADAM metallopeptidase with thrombospondin type 1 motif 18): Adamts18<tm1.1Wzha>/Adamts18<tm1.1Wzha> PMID:28145888
- Adh5 (alcohol dehydrogenase 5 (class III), chi polypeptide): Adh5<tm1Stam>/Adh5<tm1Stam> PMID:14980227
- Agtr2 (angiotensin II receptor, type 2): Agtr2<tm1Tin>/Y PMID:19033539; Agtr2<tm1Tin>/Y PMID:12154115; Agtr2<tm1Tin>/Agtr2<tm1Tin> PMID:19033539
- Agxt (alanine-glyoxylate aminotransferase): Agxt<tm1Ull>/Agxt<tm1Ull> PMID:22189945
- Ahr (aryl-hydrocarbon receptor): Ahr<b-1>/Ahr<b-1> PMID:12730383; Ahr<b-1>/Ahr<b-1> PMID:6021513; Ahr<b-2>/Ahr<b-2> PMID:6021513; 3 more
- Als2 (alsin Rho guanine nucleotide exchange factor): Als2<tm1Cai>/Als2<tm1Cai> PMID:16107644
- Amfr (autocrine motility factor receptor): Amfr<Gt(IST12797A11)Tigm>/Amfr<Gt(IST12797A11)Tigm> PMID:25789613
- Ang (angiogenin, ribonuclease, RNase A family, 5): Ang<tm1Dats>/Ang<tm1Dats> PMID:27518564
- Apod (apolipoprotein D): Apod<tm1Dsan>/Apod<tm1Dsan> PMID:18419796
- Arfip2 (ARF interacting protein 2): Arfip2<tm1d(EUCOMM)Wtsi>/Arfip2<tm1d(EUCOMM)Wtsi> PMID:38247505
- Atf6 (activating transcription factor 6): Atf6<tm1.1Rjk>/Atf6<tm1.1Rjk> PMID:17765679
- Bche (butyrylcholinesterase): Bche<tm1Loc>/Bche<tm1Loc> PMID:17194517; Bche<tm1Loc>/Bche<+> PMID:17194517
- Blmh (bleomycin hydrolase): Blmh<tm1Geh>/Blmh<tm1Geh> PMID:10200322
- Ccr2 (C-C motif chemokine receptor 2): Ccr2<tm1Ifc>/Ccr2<tm1Ifc> PMID:10751350; Ccr2<tm1.1(CCR2)Rodb>/Ccr2<tm1.1(CCR2)Rodb> PMID:23986513
- Ccr5 (C-C motif chemokine receptor 5): Ccr5<tm1(CCR5)Pfi>/Ccr5<tm1(CCR5)Pfi> PMID:24993099
- Cebpb (CCAAT/enhancer binding protein beta): Cebpb<tm3Nerl>/Cebpb<tm3Nerl> PMID:19805133
- Ces1c (carboxylesterase 1C): Ces1c<tm1.1Loc>/Ces1c<tm1.1Loc>
- Chd1l (chromodomain helicase DNA binding protein 1-like): Chd1l<Gt(E305F08)Wrst>/Chd1l<Gt(E305F08)Wrst> PMID:33333017
- Cnr1 (cannabinoid receptor 1): Cnr1<tm1Map>/Cnr1<tm1Map> PMID:21406230; Cnr1<tm1.1Kpm>/Cnr1<tm1.1Kpm> PMID:24719095
- Col5a3 (collagen, type V, alpha 3): Col5a3<tm1Dgr>/Col5a3<tm1Dgr> PMID:21293061
- Cpa3 (carboxypeptidase A3, mast cell): Cpa3<tm1Hrr>/Cpa3<tm1Hrr> PMID:17923505
- Cpb2 (carboxypeptidase B2): Cpb2<tm1Mng>/Cpb2<tm1Mng> PMID:16565485
- Cradd (CASP2 and RIPK1 domain containing adaptor with death domain): Cradd<tm1Mak>/Cradd<tm1Mak> PMID:16183742
- Crbn (cereblon): Crbn<tm1.1Ble>/Crbn<tm1.1Ble> PMID:30064974
- Cth (cystathionine gamma lyase): Cth<tm1Liwu>/Cth<tm1Liwu> PMID:18948540
- Cygb (cytoglobin): Cygb<tm1Nka>/Cygb<tm1Nka> PMID:21684245
- Cyp1a1 (cytochrome P450, family 1, subfamily a, polypeptide 1): Cyp1a1<tm1.1Dwn>/Cyp1a1<tm1.1Dwn> PMID:19047483; Cyp1a1<tm3.1Dwn>/Cyp1a1<tm3.1Dwn> PMID:19047483; Cyp1a1<tm4.1Dwn>/Cyp1a1<tm4.1Dwn> PMID:19047483
- Dnah11 (dynein, axonemal, heavy chain 11): Dnah11<iv>/Dnah11<iv> PMID:2612382
- Drd2 (dopamine receptor D2): Drd2<tm1Low>/Drd2<+> PMID:9547254; Drd2<tm1Low>/Drd2<tm1Low> PMID:11566895
- Edil3 (EGF-like repeats and discoidin I-like domains 3): Edil3<Tg(lacZ)1Tq>/Edil3<Tg(lacZ)1Tq> PMID:27505251
- Eif2ak3 (eukaryotic translation initiation factor 2 alpha kinase 3): Eif2ak3<tm1Dron>/Eif2ak3<tm1Dron> PMID:17765679
- Ercc1 (excision repair cross-complementing rodent repair deficiency, complementation group 1): Ercc1<tm2Jhjh>/Ercc1<tm2Jhjh> PMID:9197240
- Ereg (epiregulin): Ereg<tm1Dwt>/Ereg<tm1Dwt> PMID:15456865
- Fan1 (FANCD2/FANCI-associated nuclease 1): Fan1<tm1.1Jrou>/Fan1<tm1.1Jrou> PMID:26980188; Fan1<tm1d(KOMP)Wtsi>/Fan1<tm1d(KOMP)Wtsi> PMID:26980189; Fan1<tm1a(KOMP)Wtsi>/Fan1<tm1a(KOMP)Wtsi> PMID:27026368
- Fanca (Fanconi anemia, complementation group A): Fanca<tm1a(EUCOMM)Wtsi>/Fanca<tm1a(EUCOMM)Wtsi> PMID:22922648
- Fancd2 (Fanconi anemia, complementation group D2): Fancd2<tm1Hou>/Fancd2<tm1Hou> PMID:22922648
- Fancf (Fanconi anemia, complementation group F): Fancf<tm1Nki>/Fancf<tm1Nki> PMID:21915857
- Folr1 (folate receptor alpha): Folr1<tm1Fnn>/Folr1<+> PMID:15705887
- Frzb (frizzled-related protein): Frzb<tm1.1Fplu>/Frzb<tm1.1Fplu> PMID:18050203
- Fst (follistatin): Fst<tm1Zuk>/Fst<+> PMID:20810712
- Gast (gastrin): Gast<tm1Psi>/Gast<tm1Psi> PMID:12145805
- Gatm (glycine amidinotransferase (L-arginine:glycine amidinotransferase)): Gatm<em1Btlr>/Gatm<em1Btlr> PMID:28137860
- Gclm (glutamate-cysteine ligase, modifier subunit): Gclm<tm1Tjka>/Gclm<+> PMID:17584759; Gclm<tm1Tjka>/Gclm<tm1Tjka> PMID:17584759
- Glp2r (glucagon-like peptide 2 receptor): Glp2r<tm1Ddr>/Glp2r<tm1Ddr> PMID:22253424
- Gnai2 (G protein subunit alpha i2): Gnai2<tm1Lbi>/Gnai2<tm1Lbi> PMID:8613481; Gnai2<tm1.1Rneu>/Gnai2<tm1.1Rneu> PMID:16456099
- Gpr26 (G protein-coupled receptor 26): Gpr26<tm1Yugs>/Gpr26<tm1Yugs> PMID:22815809
- Grhpr (glyoxylate reductase/hydroxypyruvate reductase): Grhpr<Gt(OST383093)Lex>/Grhpr<Gt(OST383093)Lex> PMID:22189945; Grhpr<Gt(OST383093)Lex>/Grhpr<Gt(OST383093)Lex> PMID:31821850
- Gria4 (glutamate receptor, ionotropic, AMPA4 (alpha 4)): Gria4<tm1Yfkk>/Gria4<tm1Yfkk> PMID:20662939
- Gsta3 (glutathione S-transferase, alpha 3): Gsta3<tm1Sell>/Gsta3<tm1Sell> PMID:19850059
- H2 (histocompatibility-2, MHC): H2<k>/H2<k> PMID:8350054
- Htr2c (5-hydroxytryptamine (serotonin) receptor 2C): Htr2c<tm1Knk>/Y PMID:19036977
- Il22 (interleukin 22): Il22<tm1Flv>/Il22<tm1Flv> PMID:17919941; Il22<tm1Flv>/Il22<+> PMID:17919941
- Il36rn (interleukin 36 receptor antagonist): Il36rn<tm1Kopf>/Il36rn<tm1Kopf> PMID:23064362
- Il6st (interleukin 6 signal transducer): Il6st<tm1Ard>/Il6st<tm1Ard> PMID:12219085
- Ivns1abp (influenza virus NS1A binding protein): Ivns1abp<tm1Htno>/Ivns1abp<tm1Htno> PMID:15485691
- Kit (Kit proto-oncogene receptor tyrosine kinase): Kit<tm3.1Bsm>/Kit<tm3.1Bsm> PMID:19100679
- Lynx1 (Ly6/neurotoxin 1): Lynx1<tm1Htz>/Lynx1<tm1Htz> PMID:16950157
- Map3k8 (mitogen-activated protein kinase kinase kinase 8): Map3k8<tm1.2Gkl>/Map3k8<tm1.2Gkl> PMID:23064365
- Mgmt (O-6-methylguanine-DNA methyltransferase): Mgmt<tm1Mse>/Mgmt<tm1Mse> PMID:9560238
- Mir22 (microRNA 22): Mir22<tm1.1Arod>/Mir22<tm1.1Arod>
- Mir451a (microRNA 451a): Mir451a<tm1Eno>/Mir451a<tm1Eno> PMID:20679397
- Mpg (N-methylpurine-DNA glycosylase): Mpg<tm1Rhe>/Mpg<tm1Rhe> PMID:9742100; Mpg<tm1Rhe>/Mpg<tm1Rhe> PMID:14633693
- Mpo (myeloperoxidase): Mpo<tm1Lus>/Mpo<tm1Lus> PMID:16266986
- Mto1 (mitochondrial tRNA translation optimization 1): Mto1<Gt(G019A03)Wrst>/Mto1<Gt(G019A03)Wrst> PMID:25506927
- Mus81 (MUS81 structure-specific endonuclease subunit): Mus81<tm1Chmg>/Mus81<tm1Chmg> PMID:26980189
- Myd88 (myeloid differentiation primary response gene 88): Myd88<tm1Aki>/Myd88<tm1Aki> PMID:16244651
- Myh11 (myosin, heavy polypeptide 11, smooth muscle): Myh11<tm2Peri>/Myh11<tm2Peri> PMID:19011095
- Myh6 (myosin, heavy polypeptide 6, cardiac muscle, alpha): Myh6<tm3.1Jse>/Myh6<+> PMID:20811150; Myh6<tm1.1Jpsc>/Myh6<+> PMID:24829265
- N4bp1 (NEDD4 binding protein 1): N4bp1<tm1.2Vmd>/N4bp1<tm1.2Vmd> PMID:32971525
- Nacc1 (nucleus accumbens associated 1, BEN and BTB (POZ) domain containing): Nacc1<tm1Jabl>/Nacc1<tm1Jabl> PMID:17945361
- Ndnf (neuron-derived neurotrophic factor): Ndnf<em1Nou>/Ndnf<em1Nou> PMID:35051783
- Nfe2l2 (nuclear factor, erythroid derived 2, like 2): Nfe2l2<tm1Ywk>/Nfe2l2<tm1Ywk> PMID:10535991
- Nos1 (nitric oxide synthase 1, neuronal): Nos1<tm1Plh>/Nos1<tm1Plh> PMID:9679181
- Npy2r (neuropeptide Y receptor Y2): Npy2r<tm1Pern>/Npy2r<tm1Pern> PMID:11579129
- Nr1i2 (nuclear receptor subfamily 1, group I, member 2): Nr1i2<tm1(NR1I2)Arte>/Nr1i2<tm1(NR1I2)Arte> PMID:18677425
- Nr1i3 (nuclear receptor subfamily 1, group I, member 3): Nr1i3<tm1(NR1I3)Arte>/Nr1i3<tm1(NR1I3)Arte> PMID:18677425
- Ociad1 (OCIA domain containing 1): Ociad1<tm1.1Msin>/Ociad1<tm1.1Msin> PMID:30952670
- Pdc (phosducin): Pdc<tm1Luhe>/Pdc<tm1Luhe> PMID:19959875
- Pomc (pro-opiomelanocortin-alpha): Pomc<tm1Low>/Pomc<tm1Low> PMID:12697680
- Pon1 (paraoxonase 1): Pon1<tm1Lus>/Pon1<tm1Lus> PMID:9685159
- Pramel1 (PRAME like 1): Pramel1<em1Liuw>/Pramel1<em1Liuw> PMID:37781892
- Prf1 (perforin 1 (pore forming protein)): Prf1<tm1Sdz>/Prf1<tm1Sdz> PMID:9314549
- Prima1 (proline rich membrane anchor 1): Prima1<tm1Vebe>/Prima1<tm1Vebe> PMID:19357277
- Prkdc (protein kinase, DNA activated, catalytic polypeptide): Prkdc<dxnph>/Prkdc<dxnph> PMID:15699352
- Ptger1 (prostaglandin E receptor 1 (subtype EP1)): Ptger1<tm1Sna>/Ptger1<tm1Sna> PMID:11966527
- Ptk2 (PTK2 protein tyrosine kinase 2): Ptk2<tm1.1Jtpa>/Ptk2<tm1.1Jtpa> PMID:18669633
- Ptpn22 (protein tyrosine phosphatase, non-receptor type 22 (lymphoid)): Ptpn22<tm1.1Draw>/Ptpn22<tm1.1Draw> PMID:23619366
- Rangrf (RAN guanine nucleotide release factor): Rangrf<tm1.1Tke>/Rangrf<tm1.1Tke> PMID:35533905
- Rhoj (ras homolog family member J): Rhoj<tm1.2Auem>/Rhoj<tm1.2Auem> PMID:24434213
- Ryr1 (ryanodine receptor 1, skeletal muscle): Ryr1<tm3.1Alle>/Ryr1<+> PMID:30236258; Ryr1<tm3.1Alle>/Ryr1<tm3.1Alle> PMID:30236258; Ryr1<em1Tmur>/Ryr1<+> PMID:34257294
- Ryr2 (ryanodine receptor 2, cardiac): Ryr2<tm1.1Maya>/Ryr2<+> PMID:20224043; Ryr2<tm1.1Swch>/Ryr2<+> PMID:21743453
- Sdc4 (syndecan 4): Sdc4<tm1Tmu>/Sdc4<tm1Tmu> PMID:11304570
- Slc19a1 (solute carrier family 19 (folate transporter), member 1): Slc19a1<tm1Rsc>/Slc19a1<+> PMID:15705887
- Slc26a1 (solute carrier family 26 (sulfate transporter), member 1): Slc26a1<tm1Mark>/Slc26a1<tm1Mark> PMID:20160351
- Slc47a1 (solute carrier family 47, member 1): Slc47a1<Gt(IST12634F2)Tigm>/Slc47a1<Gt(IST12634F2)Tigm> PMID:21991918
- Slc6a2 (solute carrier family 6 (neurotransmitter transporter, noradrenalin), member 2): Slc6a2<tm1Mca>/Slc6a2<tm1Mca> PMID:10769386
- Slc6a4 (solute carrier family 6 (neurotransmitter transporter, serotonin), member 4): Slc6a4<tm2.1Rbl>/Slc6a4<tm2.1Rbl> PMID:22431635
- Slx4 (SLX4 structure-specific endonuclease subunit): Slx4<tm1a(EUCOMM)Wtsi>/Slx4<tm1a(EUCOMM)Wtsi> PMID:22922648
- Smarcal1 (SNF2 related chromatin remodeling ATPase like 1): Smarcal1<tm1.1Cfbo>/Smarcal1<tm1.1Cfbo> PMID:22378147
- Snca (synuclein, alpha): Snca<tm1Wtd>/Snca<tm1Wtd> PMID:12376616
- Sod2 (superoxide dismutase 2, mitochondrial): Sod2<tm1(tetO-Sod2)Evbo>/Sod2<+> PMID:19293248
- Spp1 (secreted phosphoprotein 1): Spp1<tm1Blh>/Spp1<tm1Blh> PMID:14977630
- Taar1 (trace amine-associated receptor 1): Taar1<tm1Tdw>/Taar1<tm1Tdw> PMID:17212650; Taar1<tm1Mmil>/Taar1<tm1Mmil> PMID:22114263
- Tdp1 (tyrosyl-DNA phosphodiesterase 1): Tdp1<Gt(XD105)Byg>/Tdp1<Gt(XD105)Byg> PMID:17914460; Tdp1<Gt(XD105)Byg>/Tdp1<Gt(XD105)Byg> PMID:17948061
- Tdp2 (tyrosyl-DNA phosphodiesterase 2): Tdp2<tm1.1Huy>/Tdp2<tm1.1Huy> PMID:23505375
- Tgm2 (transglutaminase 2, C polypeptide): Tgm2<tm1Gml>/Tgm2<tm1Gml> PMID:12651621
- Tiparp (TCDD-inducible poly(ADP-ribose) polymerase): Tiparp<Gt(ROSA)79Sor>/Tiparp<Gt(ROSA)79Sor> PMID:25975270
- Tmbim6 (transmembrane BAX inhibitor motif containing 6): Tmbim6<Gt1Jcre>/Tmbim6<Gt1Jcre> PMID:15304216
- Trp73 (transformation related protein 73): Trp73<tm2Mak>/Trp73<tm2Mak> PMID:20194434
- Tusc2 (tumor suppressor 2, mitochondrial calcium regulator): Tusc2<tm1Avi>/Tusc2<tm1Avi> PMID:28351997
- Tyrobp (TYRO protein tyrosine kinase binding protein): Tyrobp<tm1.1Viv>/Tyrobp<tm1.1Viv> PMID:15601948
- Usp38 (ubiquitin specific peptidase 38): Usp38<em1Cya>/Usp38<em1Cya> PMID:35238669
- Zfp451 (zinc finger protein 451): Zfp451<em1Ssli>/Zfp451<em1Ssli> PMID:38600524

Further genes annotated to more specific terms (149):
Acot12 Adcyap1 Akr1b8 Akt3 Aldh2 Anp32b Apc Aqp5 Atg4c B3gnt6 Bap1 Bcl2l14 Bub1 Bub1b Bub3 Cab39l Cast Cat Cav1 Cd226 Cdkn1a Cdkn1b Cdkn2a Ceacam1 Cebpa
Cep57 Chek2 Chfr Chordc1 Chrm1 Clspn Cuedc2 Cul9 Cx3cl1 Cx3cr1 Cyld Dnai7 Drc2 Dusp5 Egr1 Epha2 Ercc2 Errfi1 Fam3d Fhip2b Fhit Flcn Foxm1 Fpr2 Gal
Gpa33 Gria2 Grn Gt(ROSA)26Sor Habp4 Hint1 Hnrnpab Hpca Hpcal1 Htra2 Htt Hyou1 Ifnar1 Ifnar2 Il10 Il12a Il22ra2 Il6 Ip6k2 Irf1 Klf10 Klf14 Lancl1 Lox Lpar6
Lta Ltf Map3k6 Mapk8 Mif Mir139 Mir203 Mir34a Mir425 Msh2 Mxi1 Naip1 Naipc Ncoa3 Ndfip1 Nit1 Nlrp12 Nlrp6 Nos3 Npas4 Ntrk2 Ogg1 Otub2 Paqr3 Park7
Plcl1 Pms2 Ppard Pparg Ppargc1a Ppp2r1a Ppp2r5a Prkch Psen1 Ptgs1 Ptgs2 Ptprt Rae1 Ralgapa2 Ranbp2 Rassf1 Retnlb Rhob Rnf20 Rps6ka5 Setx Sf1 Ski Skil Slc18a2
Slc1a3 Slc22a3 Slc7a11 Stk11 Stk38 Tgfbi Tgfbr2 Thbs2 Tmem175 Tnfsf10 Trex2 Trp53 Trp53inp1 Trpv1 Tsc1 Ttll3 Uaca Ucp2 Uimc1 Usp24 Vhl Wwox Xpa Yap1

Phenotype: increased physiological sensitivity to xenobiotic
decrease in the dose or concentration of a compound foreign to living organisms required to induce a specific level of physiological response  or increase in the severity of physiological response to a given dose or concentration of a compound foreign  to living organisms
Identifier: MP:0008873
Synonyms: decreased resistance to xenobiotics; increased physiological sensitivity to xenobiotics; increased susceptibility to xenobiotics
Parent terms: is a abnormal physiological response to xenobiotic
Child terms with annotated genes: increased incidence of tumors by chemical induction (121); increased susceptibility to ototoxicity-induced hearing loss (2); increased susceptibility to neuronal excitotoxicity (35); increased bronchoconstrictive response (4); increased susceptibility to malignant hyperthermia (2)
